Organism: Arabidopsis thaliana
Source: Gene Ontology annotations
Aspect: molecular function
Evidence codes: IBA biological aspect of ancestor; IDA direct assay; IEA electronic annotation; ISS sequence or structural similarity

Genes annotated directly (10):
- ALDH3F1: enables, IEA; IBA; ISS PMID:11849595
- ALDH3I1: enables, IDA PMID:21166653; IEA; IBA; ISS PMID:11849595
- ALDH7B4: enables, IEA; ISS
- ALDH3H1: enables, IDA PMID:21166653; IEA; IBA; ISS PMID:11849595
- ALDH2C4: enables, IEA; IBA; ISS PMID:11999848
- ALDH22A1: enables, IEA; IBA
- ALDH2B4: enables, IEA; IBA; ISS PMID:11999848
- ALDH2B7: enables, IEA; IBA; ISS PMID:11999848
- ALDH10A9: enables, IDA PMID:21053011
- ALDH12A1: enables, IEA

Further genes annotated to more specific terms (3):
ALDH10A8, ALDH5F1, AO4

GO term: aldehyde dehydrogenase (NAD+) activity
Catalysis of the reaction: an aldehyde + H2O + NAD+ = a carboxylate + 2 H+ + NADH.
Identifier: GO:0004029
Parent terms: is a aldehyde dehydrogenase [NAD(P)+] activity
Child terms with annotated genes: L-glutamate gamma-semialdehyde dehydrogenase (NAD+) activity (1); succinate-semialdehyde dehydrogenase (NAD+) activity (1); betaine-aldehyde dehydrogenase (NAD+) activity (2); benzaldehyde dehydrogenase (NAD+) activity (1); aminobutyraldehyde dehydrogenase (NAD+) activity (2); 4-trimethylammoniobutyraldehyde dehydrogenase (NAD+) activity (2); gamma-guanidinobutyraldehyde dehydrogenase (NAD+) activity (2); 3-aminopropanal dehydrogenase (NAD+) activity (2)
